OMIM Gene-Disease Associations
Organism: Homo sapiens
Source: Harmonizome
Disease- or phenotype-causing gene mutations for heritable human diseases or phenotypes curated from biomedical publications

FCGR2A ({pseudomonas aeruginosa, susceptibility to chronic infection by, in cystic fibrosis})
REEP2 (?spastic paraplegia 72, autosomal recessive)
RPIA (ribose 5-phosphate isomerase deficiency)
ADHD5 ({attention deficit-hyperactivity disorder, susceptibility to, 5})
TBCE (hypoparathyroidism-retardation-dysmorphism syndrome)
LDLR (ldl cholesterol level qtl2)
CMM7 ({melanoma, cutaneous malignant, 7})
ABCB11 (cholestasis, progressive familial intrahepatic 2)
EIF4A3 (robin sequence with cleft mandible and limb anomalies)
CRCS9 ({colorectal cancer, susceptibility to, 9})
SEMA4A (cone-rod dystrophy 10)
FBXO38 (neuronopathy, distal hereditary motor, type iid)
BCKDHA (maple syrup urine disease, type ia)
EMWX (episodic muscle weakness, x-linked)
HMGA2 (leiomyoma, uterine, somatic)
LPL (combined hyperlipidemia, familial)
RYR1 (neuromuscular disease, congenital, with uniform type 1 fiber)
PAH ([hyperphenylalaninemia, non-pku mild])
EDSS2 (ectodermal dysplasia-syndactyly syndrome 2)
HSD11B1 (cortisone reductase deficiency 2)
CHIC2, TERT ({leukemia, acute myeloid})
ABHD12 (polyneuropathy, hearing loss, ataxia, retinitis pigmentosa, and cataract)
GABRA1 ({epilepsy, childhood absence, susceptibility to, 4})
CP (hemosiderosis, systemic, due to aceruloplasminemia)
ACKR1 ([white blood cell count qtl])
POMT2 (muscular dystrophy-dystroglycanopathy (congenital with mental retardation), type b, 2)
WWOX (esophageal squamous cell carcinoma, somatic)
GHR (increased responsiveness to growth hormone)
SEMA3A ({hypogonadotropic hypogonadism 16 with or without anosmia})
PSORS11 ({psoriasis susceptibility 11})
